microRNA set: Type II diabetes mellitus
Species: Homo sapiens
Database: miEAA, KEGG mature

microRNAs (807):
hsa-miR-19b-3p, hsa-miR-4485-5p, hsa-miR-423-3p, hsa-miR-6787-3p, hsa-miR-362-3p, hsa-miR-4534, hsa-miR-4770, hsa-miR-6512-3p, hsa-let-7a-5p, hsa-miR-454-5p, hsa-miR-4747-5p, hsa-miR-573, hsa-miR-4765, hsa-miR-148a-3p, hsa-miR-3147, hsa-miR-135a-5p, hsa-miR-1277-5p, hsa-miR-6758-5p, hsa-miR-3622a-3p, hsa-miR-548aj-5p, hsa-miR-4731-5p, hsa-miR-6853-5p, hsa-miR-106a-5p, hsa-miR-339-5p, hsa-miR-6840-5p,
hsa-miR-632, hsa-miR-9-3p, hsa-miR-6780a-5p, hsa-miR-4514, hsa-miR-508-3p, hsa-miR-4311, hsa-miR-4297, hsa-miR-152-3p, hsa-miR-647, hsa-miR-6779-3p, hsa-miR-4268, hsa-miR-759, hsa-miR-548x-5p, hsa-miR-122-5p, hsa-miR-3622b-3p, hsa-miR-550b-2-5p, hsa-miR-3188, hsa-miR-140-3p, hsa-miR-615-3p, hsa-miR-34b-5p, hsa-miR-302a-5p, hsa-miR-30b-5p, hsa-miR-3924, hsa-miR-5685, hsa-miR-216b-5p,
hsa-miR-23b-3p, hsa-miR-4725-3p, hsa-miR-887-5p, hsa-miR-3689c, hsa-let-7g-5p, hsa-miR-4695-3p, hsa-miR-320a-3p, hsa-miR-124-3p, hsa-miR-223-3p, hsa-miR-6773-3p, hsa-miR-4424, hsa-miR-1302, hsa-miR-935, hsa-miR-4263, hsa-miR-642b-3p, hsa-miR-146a-3p, hsa-miR-6880-5p, hsa-miR-450b-5p, hsa-miR-548z, hsa-miR-644a, hsa-miR-765, hsa-miR-200c-3p, hsa-miR-3163, hsa-miR-6867-3p, hsa-miR-4691-5p,
hsa-miR-548f-5p, hsa-miR-4635, hsa-miR-3175, hsa-miR-181b-2-3p, hsa-miR-5692c, hsa-miR-1200, hsa-miR-146a-5p, hsa-miR-4524b-3p, hsa-miR-6782-5p, hsa-miR-6758-3p, hsa-miR-99a-5p, hsa-miR-6887-5p, hsa-miR-576-5p, hsa-miR-30d-3p, hsa-miR-3122, hsa-miR-877-3p, hsa-miR-3187-3p, hsa-miR-20b-5p, hsa-miR-24-3p, hsa-miR-379-3p, hsa-miR-6883-3p, hsa-miR-7973, hsa-miR-520f-3p, hsa-miR-5192, hsa-miR-4758-5p,
hsa-miR-8073, hsa-miR-491-5p, hsa-miR-6883-5p, hsa-miR-93-5p, hsa-miR-363-5p, hsa-miR-335-5p, hsa-miR-100-5p, hsa-miR-519d-3p, hsa-miR-6077, hsa-miR-1260a, hsa-miR-550a-3p, hsa-miR-181a-5p, hsa-miR-196a-5p, hsa-miR-4706, hsa-miR-3660, hsa-miR-8077, hsa-miR-6825-5p, hsa-miR-3191-3p, hsa-miR-301b-3p, hsa-miR-203a-5p, hsa-miR-1286, hsa-miR-511-3p, hsa-miR-548g-5p, hsa-miR-3187-5p, hsa-miR-6857-5p,
hsa-miR-33a-3p, hsa-miR-6867-5p, hsa-miR-7974, hsa-miR-197-3p, hsa-miR-4652-5p, hsa-miR-371b-5p, hsa-miR-6720-5p, hsa-miR-1914-5p, hsa-miR-195-5p, hsa-miR-1255b-5p, hsa-miR-105-5p, hsa-miR-421, hsa-miR-527, hsa-miR-503-3p, hsa-miR-4709-3p, hsa-miR-5011-5p, hsa-miR-924, hsa-miR-4722-5p, hsa-miR-301a-5p, hsa-miR-548bb-3p, hsa-miR-7847-3p, hsa-miR-4687-3p, hsa-miR-4301, hsa-miR-33b-5p, hsa-miR-338-3p,
hsa-miR-1224-5p, hsa-miR-6733-3p, hsa-miR-122b-3p, hsa-miR-4724-5p, hsa-miR-4775, hsa-miR-5692b, hsa-miR-218-5p, hsa-miR-6749-3p, hsa-miR-409-3p, hsa-miR-4501, hsa-miR-6514-3p, hsa-miR-4441, hsa-miR-5196-5p, hsa-miR-6836-3p, hsa-miR-186-3p, hsa-miR-6807-5p, hsa-miR-15b-5p, hsa-miR-5693, hsa-miR-4486, hsa-miR-30d-5p, hsa-miR-5695, hsa-miR-4489, hsa-miR-328-3p, hsa-miR-5000-5p, hsa-miR-4799-5p,
hsa-miR-7856-5p, hsa-miR-6791-5p, hsa-miR-7154-3p, hsa-miR-1295b-3p, hsa-miR-214-3p, hsa-miR-4789-5p, hsa-miR-1321, hsa-miR-762, hsa-miR-654-3p, hsa-miR-3960, hsa-miR-6870-5p, hsa-miR-423-5p, hsa-miR-1307-3p, hsa-miR-5190, hsa-miR-519e-5p, hsa-miR-512-3p, hsa-miR-4768-3p, hsa-miR-2110, hsa-miR-6842-5p, hsa-miR-222-3p, hsa-miR-6809-3p, hsa-miR-4310, hsa-miR-6772-3p, hsa-miR-503-5p, hsa-miR-6741-3p,
hsa-miR-432-3p, hsa-miR-4639-3p, hsa-miR-3121-5p, hsa-miR-4317, hsa-miR-18a-3p, hsa-miR-7703, hsa-miR-4473, hsa-miR-6721-5p, hsa-miR-4425, hsa-miR-6515-5p, hsa-miR-1587, hsa-miR-6730-3p, hsa-miR-5007-5p, hsa-miR-7162-3p, hsa-miR-3186-3p, hsa-miR-15b-3p, hsa-miR-6815-3p, hsa-miR-329-3p, hsa-miR-764, hsa-miR-1238-5p, hsa-miR-378a-3p, hsa-miR-15a-5p, hsa-miR-888-5p, hsa-miR-590-3p, hsa-miR-374b-3p,
hsa-miR-16-5p, hsa-miR-3652, hsa-let-7c-5p, hsa-miR-6812-5p, hsa-miR-410-3p, hsa-miR-4755-3p, hsa-miR-181b-5p, hsa-miR-6127, hsa-miR-4682, hsa-miR-5588-5p, hsa-miR-939-5p, hsa-miR-6829-3p, hsa-miR-3170, hsa-miR-154-3p, hsa-miR-98-5p, hsa-miR-6129, hsa-miR-4642, hsa-miR-193a-3p, hsa-miR-6130, hsa-miR-6780b-5p, hsa-miR-466, hsa-miR-3671, hsa-miR-4756-5p, hsa-miR-335-3p, hsa-miR-1244,
hsa-miR-1260b, hsa-miR-1255a, hsa-miR-147a, hsa-miR-6777-3p, hsa-miR-3605-5p, hsa-miR-4480, hsa-miR-4283, hsa-miR-3150b-3p, hsa-miR-330-5p, hsa-miR-4799-3p, hsa-miR-1343-3p, hsa-miR-450a-1-3p, hsa-miR-4695-5p, hsa-miR-4762-5p, hsa-miR-28-5p, hsa-miR-5003-5p, hsa-miR-655-5p, hsa-miR-136-5p, hsa-miR-2682-5p, hsa-miR-449c-5p, hsa-miR-892c-3p, hsa-miR-499a-5p, hsa-miR-6795-5p, hsa-miR-10b-5p, hsa-miR-215-5p,
hsa-miR-4524b-5p, hsa-miR-148b-3p, hsa-miR-892b, hsa-miR-132-3p, hsa-miR-3120-3p, hsa-miR-106b-3p, hsa-miR-4455, hsa-miR-499a-3p, hsa-miR-4796-3p, hsa-miR-126-3p, hsa-miR-4307, hsa-miR-4325, hsa-miR-3129-5p, hsa-miR-4690-3p, hsa-miR-4254, hsa-miR-7108-3p, hsa-miR-1273h-5p, hsa-miR-3911, hsa-miR-550a-5p, hsa-miR-3650, hsa-miR-5739, hsa-miR-128-3p, hsa-miR-6752-3p, hsa-miR-376a-3p, hsa-miR-4644,
hsa-miR-6765-5p, hsa-miR-4288, hsa-miR-6845-3p, hsa-miR-3915, hsa-miR-3157-3p, hsa-miR-330-3p, hsa-miR-4287, hsa-miR-5580-3p, hsa-miR-574-5p, hsa-miR-4306, hsa-miR-3909, hsa-miR-1304-5p, hsa-miR-6742-3p, hsa-miR-377-3p, hsa-miR-548h-3p, hsa-miR-4797-5p, hsa-miR-3162-3p, hsa-miR-584-5p, hsa-miR-4252, hsa-miR-497-3p, hsa-miR-451a, hsa-miR-17-5p, hsa-miR-487a-3p, hsa-miR-6745, hsa-miR-450a-2-3p,
hsa-miR-4260, hsa-miR-548as-3p, hsa-miR-6791-3p, hsa-miR-3922-3p, hsa-miR-6079, hsa-miR-145-5p, hsa-miR-4447, hsa-miR-6737-5p, hsa-miR-21-3p, hsa-miR-497-5p, hsa-miR-1224-3p, hsa-miR-5006-5p, hsa-miR-3666, hsa-miR-26a-5p, hsa-miR-519c-3p, hsa-miR-3614-3p, hsa-miR-6894-5p, hsa-miR-3202, hsa-miR-4668-5p, hsa-miR-3617-5p, hsa-miR-5002-5p, hsa-miR-520c-3p, hsa-miR-4720-5p, hsa-miR-3658, hsa-miR-5572,
hsa-miR-1268b, hsa-miR-642a-3p, hsa-miR-106b-5p, hsa-miR-6765-3p, hsa-miR-6756-5p, hsa-miR-424-5p, hsa-miR-3941, hsa-miR-30a-5p, hsa-miR-3926, hsa-miR-557, hsa-miR-603, hsa-miR-3150a-3p, hsa-miR-143-3p, hsa-miR-4482-5p, hsa-miR-4286, hsa-miR-6783-3p, hsa-miR-6730-5p, hsa-miR-452-5p, hsa-miR-4793-5p, hsa-miR-767-3p, hsa-miR-3157-5p, hsa-miR-433-3p, hsa-miR-199b-3p, hsa-miR-489-3p, hsa-miR-4500,
hsa-miR-519d-5p, hsa-miR-6891-3p, hsa-miR-4505, hsa-miR-99b-5p, hsa-miR-548d-3p, hsa-miR-6728-3p, hsa-miR-3689a-3p, hsa-miR-484, hsa-miR-4795-5p, hsa-miR-6792-3p, hsa-miR-5193, hsa-miR-3620-5p, hsa-miR-187-3p, hsa-miR-188-5p, hsa-miR-3945, hsa-miR-507, hsa-miR-4495, hsa-miR-6779-5p, hsa-miR-4295, hsa-miR-6811-3p, hsa-miR-6846-3p, hsa-miR-1301-3p, hsa-miR-6860, hsa-miR-4651, hsa-miR-205-5p,
hsa-miR-181d-5p, hsa-miR-380-3p, hsa-miR-4436a, hsa-miR-302c-3p, hsa-miR-3913-5p, hsa-miR-4796-5p, hsa-miR-130b-3p, hsa-miR-4504, hsa-miR-7154-5p, hsa-miR-4685-3p, hsa-miR-204-5p, hsa-miR-6780a-3p, hsa-miR-519b-3p, hsa-miR-3921, hsa-miR-4761-3p, hsa-miR-920, hsa-miR-1202, hsa-miR-31-5p, hsa-miR-6855-5p, hsa-miR-92a-2-5p, hsa-miR-4487, hsa-miR-3190-5p, hsa-miR-6763-5p, hsa-miR-4261, hsa-miR-3144-5p,
hsa-miR-4643, hsa-miR-1205, hsa-miR-6866-3p, hsa-miR-296-3p, hsa-miR-6817-3p, hsa-miR-6844, hsa-miR-608, hsa-miR-3183, hsa-miR-7157-5p, hsa-miR-92a-1-5p, hsa-miR-1295b-5p, hsa-miR-548c-3p, hsa-miR-25-5p, hsa-miR-513a-5p, hsa-miR-4664-5p, hsa-miR-5581-5p, hsa-miR-6852-5p, hsa-miR-7110-3p, hsa-miR-6810-5p, hsa-miR-1207-3p, hsa-miR-3116, hsa-miR-141-3p, hsa-miR-3176, hsa-miR-6769b-3p, hsa-let-7f-2-3p,
hsa-miR-637, hsa-miR-6786-3p, hsa-miR-30c-2-3p, hsa-miR-3613-3p, hsa-miR-149-3p, hsa-miR-196b-5p, hsa-miR-17-3p, hsa-miR-6785-5p, hsa-miR-29b-1-5p, hsa-miR-3179, hsa-miR-199a-3p, hsa-miR-212-5p, hsa-miR-4745-5p, hsa-miR-6799-5p, hsa-miR-6804-5p, hsa-miR-6819-5p, hsa-miR-6778-5p, hsa-miR-3689d, hsa-miR-1468-3p, hsa-miR-548aw, hsa-miR-1231, hsa-miR-193a-5p, hsa-miR-6830-5p, hsa-miR-2355-5p, hsa-miR-744-5p,
hsa-miR-891a-3p, hsa-miR-4784, hsa-miR-6858-5p, hsa-let-7f-5p, hsa-miR-4734, hsa-miR-4324, hsa-miR-6838-5p, hsa-miR-766-5p, hsa-miR-371b-3p, hsa-miR-3130-5p, hsa-miR-6516-3p, hsa-miR-4433a-3p, hsa-miR-5087, hsa-miR-1-3p, hsa-miR-30c-5p, hsa-miR-7111-5p, hsa-miR-33a-5p, hsa-miR-5001-5p, hsa-miR-4795-3p, hsa-miR-544a, hsa-miR-4282, hsa-miR-129-5p, hsa-miR-668-3p, hsa-miR-342-3p, hsa-miR-3165,
hsa-miR-10a-5p, hsa-miR-4481, hsa-miR-125a-5p, hsa-miR-194-5p, hsa-miR-4691-3p, hsa-miR-4708-5p, hsa-miR-5006-3p, hsa-miR-6859-3p, hsa-miR-4266, hsa-miR-324-3p, hsa-miR-612, hsa-miR-5000-3p, hsa-miR-6813-5p, hsa-miR-6889-3p, hsa-miR-873-5p, hsa-miR-4779, hsa-miR-363-3p, hsa-miR-455-5p, hsa-miR-5189-5p, hsa-miR-6754-5p, hsa-miR-766-3p, hsa-miR-192-5p, hsa-miR-658, hsa-miR-92b-3p, hsa-miR-383-3p,
hsa-let-7e-5p, hsa-miR-4689, hsa-miR-6808-3p, hsa-miR-4739, hsa-miR-30a-3p, hsa-miR-6856-5p, hsa-miR-4728-5p, hsa-miR-552-3p, hsa-miR-4525, hsa-miR-4665-5p, hsa-miR-29a-3p, hsa-miR-148a-5p, hsa-miR-221-3p, hsa-miR-3135b, hsa-miR-4650-5p, hsa-miR-4656, hsa-miR-21-5p, hsa-miR-4299, hsa-miR-6828-3p, hsa-miR-585-3p, hsa-miR-548au-3p, hsa-miR-30e-3p, hsa-miR-203a-3p, hsa-miR-1912-3p, hsa-miR-8072,
hsa-miR-370-3p, hsa-miR-6513-5p, hsa-miR-18a-5p, hsa-miR-4653-5p, hsa-miR-4786-5p, hsa-miR-25-3p, hsa-miR-515-5p, hsa-miR-18b-3p, hsa-miR-411-3p, hsa-miR-769-5p, hsa-miR-373-3p, hsa-miR-3680-3p, hsa-miR-6869-5p, hsa-miR-373-5p, hsa-miR-548ac, hsa-miR-4446-5p, hsa-miR-6088, hsa-miR-367-3p, hsa-miR-4469, hsa-miR-1296-5p, hsa-miR-3609, hsa-miR-568, hsa-miR-6133, hsa-miR-384, hsa-miR-519a-3p,
hsa-miR-6793-3p, hsa-miR-4667-3p, hsa-miR-301b-5p, hsa-miR-625-5p, hsa-miR-7-5p, hsa-miR-500a-3p, hsa-miR-454-3p, hsa-miR-4694-3p, hsa-miR-7106-3p, hsa-miR-3124-3p, hsa-miR-6788-5p, hsa-miR-6831-5p, hsa-miR-494-3p, hsa-miR-4741, hsa-miR-1275, hsa-miR-6726-5p, hsa-miR-642b-5p, hsa-miR-369-3p, hsa-miR-3152-3p, hsa-miR-6780b-3p, hsa-miR-1249-5p, hsa-miR-518a-5p, hsa-miR-144-3p, hsa-miR-101-3p, hsa-miR-663a,
hsa-miR-4510, hsa-miR-340-5p, hsa-miR-6849-3p, hsa-miR-130b-5p, hsa-miR-4448, hsa-miR-4638-5p, hsa-miR-4789-3p, hsa-miR-181b-3p, hsa-miR-6842-3p, hsa-miR-641, hsa-miR-486-5p, hsa-miR-208b-3p, hsa-miR-6732-5p, hsa-miR-1470, hsa-miR-96-5p, hsa-miR-20a-5p, hsa-miR-526b-3p, hsa-miR-30c-1-3p, hsa-miR-6829-5p, hsa-miR-142-5p, hsa-miR-7113-3p, hsa-miR-224-5p, hsa-miR-331-3p, hsa-miR-126-5p, hsa-miR-4271,
hsa-miR-4277, hsa-miR-664a-3p, hsa-miR-23a-3p, hsa-miR-3927-3p, hsa-miR-6822-3p, hsa-miR-375-3p, hsa-miR-3938, hsa-miR-2117, hsa-miR-26b-5p, hsa-miR-8080, hsa-miR-582-5p, hsa-miR-6752-5p, hsa-miR-3972, hsa-miR-4723-3p, hsa-miR-191-5p, hsa-miR-4777-3p, hsa-miR-374a-5p, hsa-miR-429, hsa-miR-8060, hsa-miR-378g, hsa-miR-5591-5p, hsa-miR-4727-3p, hsa-miR-1233-3p, hsa-miR-4300, hsa-miR-448,
hsa-miR-4302, hsa-miR-541-3p, hsa-miR-616-5p, hsa-miR-30e-5p, hsa-miR-628-5p, hsa-miR-6862-5p, hsa-miR-29b-3p, hsa-miR-532-3p, hsa-miR-4477a, hsa-miR-6861-5p, hsa-miR-6085, hsa-miR-301a-3p, hsa-miR-6789-3p, hsa-miR-5787, hsa-miR-627-3p, hsa-miR-4438, hsa-miR-486-3p, hsa-miR-6734-3p, hsa-miR-412-3p, hsa-miR-8062, hsa-miR-200b-3p, hsa-miR-3662, hsa-miR-190a-3p, hsa-miR-1185-1-3p, hsa-miR-153-5p,
hsa-miR-490-5p, hsa-miR-6888-5p, hsa-miR-155-5p, hsa-miR-3616-5p, hsa-miR-6856-3p, hsa-miR-505-3p, hsa-miR-5698, hsa-miR-2113, hsa-miR-6499-3p, hsa-miR-6747-3p, hsa-miR-130a-3p, hsa-miR-548s, hsa-miR-4645-5p, hsa-miR-542-3p, hsa-miR-3659, hsa-miR-103a-3p, hsa-miR-605-5p, hsa-miR-6771-3p, hsa-miR-1178-3p, hsa-miR-550a-3-5p, hsa-miR-564, hsa-miR-26a-1-3p, hsa-miR-6851-5p, hsa-miR-4676-3p, hsa-miR-607,
hsa-miR-483-5p, hsa-miR-646, hsa-miR-6778-3p, hsa-miR-125b-5p, hsa-miR-133b, hsa-miR-7111-3p, hsa-miR-4498, hsa-miR-199a-5p, hsa-miR-499b-3p, hsa-miR-4524a-5p, hsa-miR-151a-3p, hsa-miR-320b, hsa-miR-1268a, hsa-miR-6797-5p, hsa-miR-4648, hsa-miR-4780, hsa-miR-939-3p, hsa-miR-1343-5p, hsa-miR-4723-5p, hsa-miR-30b-3p, hsa-miR-4753-3p, hsa-miR-4744, hsa-miR-4755-5p, hsa-miR-4472, hsa-miR-4420,
hsa-miR-218-1-3p, hsa-miR-92b-5p, hsa-miR-27b-3p, hsa-miR-1285-3p, hsa-miR-6747-5p, hsa-miR-4703-3p, hsa-miR-8485, hsa-miR-4533, hsa-miR-6072, hsa-miR-1225-5p, hsa-miR-184, hsa-miR-498-5p, hsa-miR-4430, hsa-let-7b-5p, hsa-miR-544b, hsa-miR-6719-3p, hsa-miR-4675, hsa-miR-652-3p, hsa-miR-223-5p, hsa-miR-139-5p, hsa-miR-4253, hsa-miR-3936, hsa-miR-6873-3p, hsa-miR-133a-3p, hsa-miR-1185-2-3p,
hsa-miR-5590-3p, hsa-miR-4492, hsa-miR-4458, hsa-miR-1271-3p, hsa-miR-6893-3p, hsa-miR-4280, hsa-miR-7106-5p, hsa-miR-4673, hsa-miR-4692, hsa-miR-4270, hsa-miR-4526, hsa-miR-107, hsa-miR-4298, hsa-miR-1296-3p, hsa-miR-208a-3p, hsa-miR-6852-3p, hsa-miR-185-3p, hsa-miR-432-5p, hsa-miR-6766-5p, hsa-miR-34a-5p, hsa-miR-449b-3p, hsa-miR-374b-5p, hsa-miR-5591-3p, hsa-miR-3913-3p, hsa-miR-211-5p,
hsa-miR-19a-3p, hsa-miR-1305, hsa-miR-92a-3p, hsa-miR-214-5p, hsa-miR-422a, hsa-miR-548ah-5p, hsa-miR-193b-3p, hsa-miR-5010-5p, hsa-miR-496, hsa-miR-181c-5p, hsa-miR-7110-5p, hsa-miR-346, hsa-miR-4279, hsa-miR-5586-3p, hsa-miR-4749-5p, hsa-miR-5587-3p, hsa-miR-221-5p, hsa-miR-32-5p, hsa-miR-143-5p, hsa-miR-3689b-3p, hsa-miR-623, hsa-miR-342-5p, hsa-miR-326, hsa-miR-660-3p, hsa-miR-3927-5p,
hsa-miR-4509, hsa-miR-6873-5p, hsa-miR-185-5p, hsa-miR-504-3p, hsa-let-7d-5p, hsa-miR-877-5p, hsa-let-7i-5p
